Organism: Homo sapiens
Source: miEAA, miRTarBase mature

microRNAs (3):
hsa-miR-1249-3p hsa-miR-149-5p hsa-miR-92b-3p

microRNA set: LTBP3
